GO term: smooth muscle cell-matrix adhesion
Species: Canis lupus familiaris
Database: Gene Ontology annotations
Description: The binding of a smooth muscle cell to the extracellular matrix via adhesion molecules.
Identifier: GO:0061302
Parent terms: is a cell-matrix adhesion
Aspect: biological process
Evidence codes: IEA electronic annotation

Genes annotated directly (2):
- DDR1 (discoidin domain receptor tyrosine kinase 1): involved in, IEA
- VTN (vitronectin): involved in, IEA
